M1 macrophage, Spleen, Undefined
Mus musculus, CellMarker 2.0

Cell Ontology: CL:0000863
Papers: RNA m6A methylation orchestrates cancer growth and metastasis via macrophage reprogramming. Nature communications 2021 (PMID 33654093)
Tissue: Spleen
Condition: Undefined

Marker genes (2):
- Adgre1 (adhesion G protein-coupled receptor E1): reported as F4/80; experiment (PMID 33654093)
- Itgam (integrin alpha M): experiment (PMID 33654093)
